Organism: Homo sapiens
Source: DoRothEA, low-confidence levels D and E
Confidence scale: A (highest, curated) to E (lowest, predicted from motifs or co-expression)

Confidence E, positive mode of regulation (639):
SMIM10L2A, LRRC27, RAP1GAP, MAPK8IP2, SUMF2, SEC11C, IRF3, DENND6B, MVK, FAM174B, HMGN2, ERP29, NEK8, SWI5, ZC3H6, DECR2, SLC12A8, FZR1, CNNM4, ZNF763, RECQL5, LETMD1, EHMT2, ZNF552, TSGA10,
FSAF1, SRGAP3, SLC33A2, ENKD1, CCL28, FAM227B, ROGDI, SLC16A14, PEX6, FAH, TMCO6, VSIG10, PPP1R3E, SARM1, ZNF688, MAPRE1, RAD9A, APOBEC3F, STX12, YIPF3, EFNA4, SLC35A1, HCG27, FAHD2A, TDP1,
TM7SF2, OPN1SW, SSH3, SLC44A4, C17orf107, THYN1, TSPAN8, TENT5C, TMEM116, CHRM1, SGSM3, ZFYVE19, NMRAL1, H2AJ, CCDC61, PSME2, TTC6, ACSF3, HDAC10, ALKBH6, VRK3, TIGD1, RETREG3, SAMD10, CRACR2B,
NUPR2, CANT1, MISP3, SH3GLB2, ACBD6, ERGIC3, ADCK2, KIAA0319L, TRPM4, HMGCL, DEGS1, COG4, PABPC1L, FUZ, CLN3, ARSD, PSMB8, FBXO24, LRRC37B, TARS2, SEMA6C, KRT10-AS1, PIGU, PPP2R3B, TKFC,
MLEC, GOLT1A, C11orf71, SERP2, ACSM1, MYL6B, ZNF691, PATZ1, ABHD1, GDF9, PTOV1, GMPR2, ABTB1, COPS7B, FAM3A, MTA3, DRC4, ZFAND3, FER1L5, STARD10, YIPF2, GRAMD1C, CCDC183, GMPPA, DCST1,
IFT46, BEND3, KLHDC3, IFT122, P2RX4, MGMT, SIRT3, UBE3D, AGBL2, LCN12, DNAJC12, YWHAG, DNAJB5, PCED1A, WBP1, REEP6, ANKRD13C-DT, GALT, TRIM41, KPNA2, NMRK1, PTPN11, MAGIX, CYB5D2, CBR3,
TMEM101, ACAA1, FAAH, LRRC26, PNPLA7, DTX2, HID1, PIK3IP1, CDK5RAP3, SCRN2, MYO19, SPACA9, SPPL2B, FAM111A, HYKK, SNHG28, MOGS, TMEM219, GPR108, SLC35D2, MEN1, NMNAT3, C1QTNF6, MRPS18B, CTPS2,
TEX264, NCMAP, ARHGEF38, SIAE, PDRG1, CCDC28A, DTX4, MMAB, BTBD8, ZNF587, RGS14, ZNF517, CES3, TMC4, TMEM107, NPRL2, DTNB, TMEM141, HMGN1, PAN2, EPHX2, C1orf115, CHKB, UNKL, MST1,
HAUS4, PRMT7, KCNJ5-AS1, DRAM2, ANXA9, ABHD11, MORN1, RFXANK, RHPN2, ZNF581, REEP4, NUMA1, TMEM98, SPIRE1, CYB561, GTPBP3, SMUG1, CLUL1, DLG3, THOP1, FGGY, CXXC1, C2orf72, ZNF774, ZNF862,
VILL, SLC44A3, ING4, ETFB, RAC3, LCMT1, CCNJL, SYT7, NAPSA, PRXL2B, NEIL1, ACAD10, ANKRD24, GMNN, TRAPPC6A, TOR2A, RBM4B, GEMIN8, INTS4, FDXR, BSCL2, PRPSAP1, GUSB, DFFB, COPZ1,
CC2D1A, ARMC7, MTARC2, C2orf68, FAM221B, TONSL, BTBD2, LRRC45, THBS3, ECI2, TMCO4, TMEM79, ASTN2, STAT2, CCHCR1, IRF4, PDE6B, WDR93, C12orf76, CHDH, WDR83, LTA4H, RABEP2, C19orf48P, HOMER2,
CCNO, TRAPPC2L, GCHFR, TMEM179B, ACD, HMGB2, MAN1B1, C2orf15, TBX6, PROM2, BTN3A1, TRAIP, ACBD4, ZNF91, C2orf81, HDAC11, TECPR1, GCDH, NFS1, MAPK3, TMED3, ATF7IP2, NCALD, RPL10A, TRIM36,
DPH5, GSTO2, SAMD13, ABHD14B, GNMT, PRKCZ, PPFIBP2, SEMA4G, FMO5, PPP1R16A, ENPP5, OSBPL7, PRKCSH, SIDT2, GALNT7, MZB1, PCYOX1L, PDIA5, KIF12, GJB1, HDDC3, MLPH, ACSS1, CCDC74A, ZNF205,
TRIM68, GRIN1, PLPP5, CERS4, TESK2, NUP210, NIT1, FOLH1, CATSPER2, ZFTRAF1, NDRG2, RPP25L, MKS1, P4HTM, CNNM3, MAP2K5, ORAI3, GARIN5A, HSD17B8, CHEK1, TESMIN, DDB2, SNORC, DUSP3, KDELR3,
C16orf86, ATP5IF1, ZMYND12, BAIAP2L2, TSC22D4, MINDY1, MUTYH, DYNLRB2, ZBED8, ARFIP2, MRPL43, TMEM91, DUSP28, TTLL1, KAT2A, SLC29A2, LMNTD2, TRIM65, FUT2, ACP6, NUDT14, EMID1, HAUS5, TSTD1, MORN4,
GLYATL1, IDUA, EDEM2, NIPSNAP1, ARFGEF3, KLHL32, GOLM1, CHID1, ACTMAP, WDR1, TMPRSS3, PIH1D1, TNFRSF14, TYSND1, AFMID, SLC45A3, SLC35E2B, ERCC3, APOBEC3D, COMMD3, SBK1, SUGP1, RPL11, ANKZF1, ANKRD16,
CUX2, SULT2B1, GRTP1, D2HGDH, TMEM94, SLC43A2, CHAD, ZFP62, RIBC1, TBC1D17, SDSL, CCNI2, GSS, SDHAF4, NUDT2, IFT140, TMEM175, ADCK5, SMPD3, KMT5C, ARIH2OS, PCP2, SYNE4, PTPN18, ZNF90,
KBTBD3, TCEA3, RAB26, SEC23A, SH3YL1, INTS9, AP4B1, C19orf44, LRTOMT, TXNRD2, ZNF775, NOXA1, FOXA1, GTF3C5, EPN3, BRME1, SLC13A3, RGL2, DLEC1, NUDT16L1, COQ8B, TMUB2, CRACR2A, C14orf93, DCAKD,
ACY3, ANG, KLHL35, NCAPD2, TNK1, PPOX, DEGS2, KLHDC9, SSR4, RPL31, FAM47E, BCS1L, TLE6, SPMIP4, SEZ6L2, RNPEP, LRRC75B, CGREF1, SORD, POP5, ABCB9, CLNS1A, TUBB6, RASSF7, CORO1C,
PAAF1, RHD, SDCCAG8, KLC4, SLC43A1, CDK10, HDAC1, LIG1, DHX58, WDR54, PGM3, FCSK, IFI27L1, TECR, IP6K2, FAM131A, HINT2, CARD14, SLX4IP, GHDC, KCNN4, FANCE, STKLD1, TMEM184A, PAK4,
CHEK2, TCTN2, GGT1, MTHFSD, FERMT2, TAPBPL, CIAO2A, VPS9D1, C20orf96, PLA2G6, STPG1, RAB13, TRADD, POLL, PODXL2, ELAPOR1, BAIAP3, TPRN, TBC1D24, ERCC5, RPL22, AP1G2, ECI1, PARP16, FAHD2B,
TMEM256, ZCWPW1, METTL27, FBF1, CASP7, SLC35H1, ZNF385C, TSLIG3C, CACNA1F, PGAP2, ENTPD8, CCS, TFAP4, CUEDC2, PAIP2B, OARD1, CFAP20, BCAT2, CCDC125, CALU, SEL1L3, DNAJC4, EIF2D, RPA3, ERBB2,
PCSK4, FANCG, COMMD4, DUT, CPLANE2, LRRFIP1, C15orf40, TARBP2, ACY1, GCNT1, TMEM25, TMEM205, CCDC110, AAAS, SCNN1D, BPNT2, GLE1, SLC2A11, COQ5, TMEM139, MOV10, PIGP, CCDC74B, FBXL8, SPDEF,
PROCA1, TRIM45, SLC27A1, MPI, TSSK6, SFXN2, METTL25B, ATF6B, EBPL, COQ4, CSTPP1, ZNF839, CLIP1, SPAG8, ZER1, SLC37A4, GSTK1, SLC22A17, FBXO46, ZNHIT1, DCST2, KIF22, HOOK2, CNPY2, LIAS,
AKR7A2, VIPAS39, DNAL4, PRR36, POLM, PRIMPOL, CFAP92, ZNF497, ANKMY1, ADAMTS13, NELFCD, TRMT2A, RPL10, YPEL3, C21orf58, STPG3, TMEM42, TUT1, GSTZ1, C1orf56, CCDC24, HMGN3, ZNF610, DALRD3, NR1H3,
STYXL1, PYCR1, TMEM143, UNK, MCM7, ZNF599, FASTK, BEND5, KRTCAP3, CCDC15, CUL7, SWSAP1, ASMTL, RNASET2

Transcription factor: CREB3L4 (cAMP responsive element binding protein 3 like 4)
